Organism: Mus musculus
Source: ChIP-Atlas target genes
Method: ChIP-seq peaks within 1 kb of the transcription start site, averaged over public experiments; at most 1,000 genes are listed

Genes ranked by mean peak score (1000):
Brpf1 Setd1a Sfswap Cmss1 Ppp1r37 Oasl1 Armc8 Rad51ap1 Ferry3 Ilf2 Smarce1 Kmt5b Asmt Cltc Snrnp35 Harbi1 Atg13 Rps29 Gm4925 Arl1 Knl1 Zfat Ctnna3 Pde12 Timm22
Nhlrc2 Dclre1a Sspn Telo2 Tia1 Gnb2 Rps27l Prmt5 Lta4h Bbc3 Bax Phlda3 Mettl26 Sfi1 Fbxo8 Cep44 Phip B4gat1 Cdkn1a Rab11a Nucks1 Ndufs7 Commd7 Zfp958 Agbl5
Pdcl Ccdc88a Rps19 Gm13290 Gm13289 Gm13285 Mtf2 Gm13288 Trip12 Fbxo36 Psrc1 Pcbp1 Eef1a1 Ccng1 Esco2 Tcte3 Dynlt2a2 Dynlt2a3 Ermard Hjurp A730008H23Rik H4c8 Gtse1 Sp1 Btbd8
Polr3e Psmc3 Spred1 Trp53inp1 Sacm1l Gm13287 Gm13275 Ermardl1 Ctnnb1 Erlin2 Acp6 Svop Kmt2d Gm13276 Eda2r Aen Gabpb2 Golga7 Ncam1 Calm1 Ifnz Prorp Tfrc Kansl1 Ttc14
Iqcb1 Eaf2 Smarca5 Lrp6 Ap1g1 Ermardl2 Zkscan2 Exoc4 Med6 Zfp750 Nubp1 Ogt H1f7 Mrpl48 Ckap2 Ptpn4 Fdxacb1 Cfap68 Zfp981 Dux Gm10406 Zfp998 Atad2 Pnpla8 Vps36
Ahi1 Gm13272 Cmtr2 Nuf2 Tmprss12 Mfsd8 Pex3 Adat2 Ppp2r5a Mcfd2 Polr3g Mblac2 Rbm6 Rbm33 Yipf5 Pten Napepld Pcnx4 Chrac1 Slc31a1 Fkbp15 Gm2237 Chordc1 Tollip Tmtc3
P4ha1 Cep290 Tmx1 Gpatch8 Atr 1700065D16Rik Pdhx Borcs7 Apip Tmem267 Zfp781b Phkb Itfg1 Gm3055 Ube2g1 Zfp518a Polr3f Dzank1 Ube2v2 Fyco1 Rubcn Pgrmc2 Fyttd1 Mtmr10 Ccdc107
Abcf2 Hspa14 Cdnf Zgrf1 Larp7 Arih1 1110004F10Rik Pnp H2az2 Zfp273 Map2k4 Wdr7 Gm3667 Yme1l1 Nbn Mdm2 Mastl Erdr1x Stk32c Smu1 Slc17a5 Polg Lrrc27 Golga5 Clpx
Atxn7l3b Vmn1r88 Tmem242 Katna1 Prkacb Gpr155 Coq7 Cdkal1 Scg3 Lrch3 Hykk Golga1 Specc1 Oxnad1 Gabpb1 Dph3 Setdb1 Rrm2b Gorasp2 Dync1i2 Cdk20 Gm13279 Gm13278 Fam168a Kifap3
Zfp658 Zfp119a Wdr41 Phf10 Lsm6 Wdr36 Tmem42 Rsbn1 Epg5 Dynlt1b Dhodh Dglucy Arnt Them4 Rnf115 Polr3c Pcmtd1 Otud6b Kif5b Tmem106c Timm9 Ncapg2 Fitm2 2700049A03Rik Polr3d
Nfat5 Mrpl44 Trak2 Ndufv2 Ndufaf4 Med11 Zfp433 Vps8 Ppp1cb Gm32687 Fbxo31 Zfp868 Wwp1 Srp19 Rpp40 Chmp3 Ccnf Ythdc1 Tyw5 Smarcc2 Oxsm Nup214 Ngly1 Maip1 Ddx11
Ckap5 Blmh Zfp62 Wasl Tcaim Stxbp3 Lars2 Gbe1 Actr3 Ssh2 Shprh Zfp994 Usp45 Rnf141 Qtgal Trip4 Rwdd3 Med23 Frmd6 Serac1 Ints4 Gtf2h5 Cdc5l Bloc1s5 Secisbp2l
Ranbp2 Pyurf Pomt2 Nsun6 Gstz1 Ccdc90b Avl9 Arl5b Ppp2ca Anapc4 1700113H08Rik Slc18a1 Dcaf1 Commd2 Atp6v1b2 Anapc10 Abce1 Zbtb21 Serinc1 Invs Erp44 Endov Ube2z Tecpr2 Klhl9
Cinp Pigu Mthfsl Lrig2 Klhl20 Ddx10 Asah1 Uspl1 Psmd9 Pcmt1 Lats1 Vti1b Tmx4 Rab33b Ppp1r13b Lipt2 Herc3 H3f3b Exd1 Chp1 Zfp963 Zfp12 Slc25a27 Ppp4r3b Mtmr6
Kctd5 Cyp39a1 Cntln Zc3h6 Usp37 Tial1 Rab22a Pja2 Mbd1 Dnm3 Cnot9 C330018D20Rik Smim12 Rasa1 Notch2 Neurl4 Lypla1 Ei24 Ddx18 Aldh3a2 2810408A11Rik Sugct Raet1d Pdia3 Mplkip
Ints13 Fgfr1op2 Erc1 Ddx50 Catsper2 Atg16l1 Wdr45b Ube3a Rabif Hps3 H3c7 Dhx40 Zfp1006 Nsfl1c Adck5 Zfp788 Thoc1 Nup54 Mios Fam162a Mix23 Zfp277 Skic8 Smarcc1 Pgap2
Ints3 Enpp4 Dock4 Pkd1 Mmaa Zmym6 Tmem237 Rsrc2 Rad23b Kntc1 Fnip1 Dlat Btrc Ankrd37 Utp15 Usp8 Psme3 Npm1 Hemk2 Lysmd3 Ankra2 Ago3 2610008E11Rik Sumf2 Rbm26
Ndufb5 Mrpl47 Lrriq3 Kdsr Izumo2 Fpgt Esyt2 Cyp4x1 Tm2d2 Tbc1d14 Rel Adam9 Wbp4 Vamp9 Ufsp2 Tmem39b Slc35a5 Rpf1 Nudt15 Elf1 Atg3 Cfap96 Zfp9 Tut7 Pih1d2
Nkapd1 Hspe1 Hspd1 Dnajc10 Gpr19 Rnf103 Pisd Kpna4 Bms1 Akap10 Zfand1 Relch Prpf39 Pign Ndfip2 Man2c1 Ints10 Elmod2 Add1 Zfp959 Wdtc1 Utp14b Trdmt1 Pigk Nup98
Ndufaf5 Esf1 Camsap2 Acsl3 Zc3h15 Ythdf3 Tmx3 Sesn1 Saysd1 Rab3c Pdcd6 Msh3 Dhfr Ankrd26 Adss Abcc5 Tube1 Tbc1d5 Rbpj Nup85 Lancl2 Gtf3c2 Fbxw7 Fam229b Dhx34
Crebbp Cox7a2 Cfap418 Rpgrip1l Hexim2 Fto Tfg Rbm39 Nudcd2 Mapkbp1 Ldah Kbtbd6 Hmmr Hltf Gca Srsf11 Nup133 Malt1 Lrrc40 Qtman Gm5784 Gm33989 Ddx20 Cluh Brf1
Ttc32 Ppp6c Mtmr7 Ddhd1 Cyp20a1 Ttc21b Epb41 Cnot10 Ccdc181 Ufl1 U2surp Polg2 Casc3 Wdr75 Uqcrfs1 Stx17 Srd5a1 Pms1 Parp2 Ormdl1 Nsun2 Mtr Idh1 Fam174a Arl8b
AW209491 Tsga10 Tbc1d32 Tbc1d23 Smc6 Rtf1 Paqr3 Nubpl Myo5a Gen1 Fxr2 Fra10ac1 Dnajc1 Cox7c Vamp3 Mrps35 Immp1l Htt Elp4 Dennd1a Bod1l Ubxn1 Pus10 Pdcd7 Nup107
Krr1 Ctnna2 Crbn Matcap2 Tspan13 Trim32 Setd2 Qtrt2 Ppme1 Pafah1b1 Mrpl15 Gphn Fam149b Ecd Cenps Ccdc191 C2cd3 Atxn2l Appbp2 Alg1 Acat1 Taf5 Slc25a15 Rabgef1 Psmd3
Hilpda H2bc4 H2ac6 Creb1 Bbs10 Atp6v1c1 Topbp1 Taf2 Slain2 Psmd6 Mtrr Ggnbp2 Fastkd3 Emc7 E2f5 Cetn3 Arf6 Acp1 Xpc Rtcb Otud7b Mcm9 Lsm3 Ggct Ankfy1
Stpg2 Nr1d2 Mtch2 Hint3 Gars1 Chgb Capzb Alkbh3 Zfp212 Uvssa Tmem68 Tmbim4 Tgs1 Spice1 Rpl22l1 Zfp672 Zfp512 Xpot Trpc4ap Thap12 St3gal5 Slf1 Pigc Ndufb6 Malsu1
Get1 Crk Cox5a Cct2 Btbd10 Adrm1 4930558K02Rik 2210408I21Rik Zfp869 Ube2d3 Kpnb1 Khdrbs2 Ino80 Hibch Gpcpd1 Fntb Fbf1 Zcwpw2 Zcrb1 Yeats2 Urb1 Txnl4b Slc30a5 Pphln1 Nadsyn1
Naa30 Itprid2 Itgb1 Gmfb Galk2 Fbxo30 Dnajc19 Dhx38 Dhcr7 Cops2 Cdk11b Ccnt2 Azi2 Asb7 Zfp11 Ube3c Rnase4 Rbx1 Nek1 Mob1a Med4 Lrrc57 Ikzf5 Haus2 Grm3
Gar1 Cox18 Chd1l Atl3 Ang Amz2 Aga Acadsb Virma Trappc9 Dynlt2b Tcea1 Snrnp200 Smc2 Rnf111 Ripk2 Phyhipl Pdcd11 Ndufs4 Ndc80 Mrps28 Mre11a Gpn3 Fam216a Faf1
Coa6 Atp5mk Ankrd49 1810024B03Rik Zfp866 Zc3h7a Spop Rab8b Prpsap2 Nop14 Naa40 Mpp7 Grk4 Glg1 Eef2kmt Dpy19l4 Dhx35 Api5 Abhd18 Trappc2b Zfp281 Wdhd1 Socs4 Sepsecs Rapgef6
Pkn2 Hnrnpm Gopc Errfi1 Emc4 Cpsf1 Atp1b3 Abraxas1 Usp53 Twf1 Supt16 Srp14 Spg11 Smap2 Rdh14 Rab5b Map3k2 Gmps Cdan1 Unc50 Slbp Pabpc1 Nfyc Mrpl1 Mga
Med17 Eprs1 Coa5 Zc3h13 Xrcc2 Usp47 Tpt1 Tex10 Serp1 Rxylt1 Rgl1 Ptges3 Micu1 Hikeshi Eif2a Dlg1 Cep85l Ccdc17 Anapc5 Ubr4 Scyl3 Psmc6 Psma5 Ppp1r3c Nup58
Mrps17 Mapre2 Fut10 Eif3j2 Eif3j1 Dmxl1 Atad5 Ak1 Ubfd1 Taf9 Snx27 Slc3a2 Rad17 Hinfp Eif3e Ears2 Dtd2 Crebl2 Ccdc71l Ak6 2300009A05Rik Zfp661 Trim23 Trappc13 Thrap3
Shld3 Rprd2 Psmd11 Prpf4b Polr3b Pdia5 Osgin2 Nxf1 Npat Mars2 Gigyf2 Dop1b Atm Zfyve9 Snx7 Setmar Rnpc3 Rfesd Ptcd2 Phf14 Opa1 Coxfa4 Mthfs Mrps27 Mrpl42
Epb41l2 Calm2 B3galnt2 Akip1 Zswim9 Zfp41 Vps26c Tasor2 Smg1 Shoc2 Rev1 Metap1d Mapk14 Lig1 Hid1 Gosr2 Glrx3 Bnip2 Bbip1 AW549877 Zfp398 Wdpcp Wars2 Tsen15 Syne3
Rwdd1 Pura Papss1 Nucb2 Napb Mettl14 Mdh1 Klhl36 Exoc2 Edrf1 Cbr4 Aph1b Zhx1 Ubap2l Ttc4 Tmem65 Scfd1 Sass6 Rrs1 Rb1 Poln Pdss1 Pcbp2 Nbeal1 Ist1
Haus3 Eci1 Csrnp2 Ltap1 Zranb1 Trub1 Tbck Snx8 Slc44a1 Rnf170 Ric8b Ptrhd1 Pbrm1 Orc4 Odf2l Ndrg3 Mbd5 Hook3 Fam227b Dtwd1 Cenpo Ccng2 Atp5mj Arl15 Aimp1
Zfand5 Smurf1 Myo1h Mul1 Mmut Map2 Kdm1a Itm2b Hipk3 Heatr5b Gpatch11 Fhit Cops8 Cep350 Cenpq Brca2 Aplp2 Adam10 Ift54 Tmem222 Rmnd1 Pole3 Pars2 Eif2b3 Eid1
E130308A19Rik Dnal1 Nopchap1 Cenpw Dcph1 4933430I17Rik Wipi2 Rbm12 Rab11fip2 Psmb2 Polk Oaz1 Mrpl30 Mitd1 Mccc1 Ints1 Gm5617 Fbxo5 Ctnnbl1 Cpne1 Clptm1l Cert1 Cdc42se2 Bbs2 Atp6v1h
Zfp637 Ykt6 Washc2 Spart Sdhaf4 Golga4 Chchd6 Tmem39a Tmem33 Srsf7 Rab6a Rab18 Ptpn2 Psmf1 Pet117 Pam16 Kat14 Ipo8 Icmt Hspbp1 Gspt1 Epc1 Emsy Abhd10 Zfp248

Factor: Tdg (thymine DNA glycosylase)
